Organism: Gallus gallus
Source: Gene Ontology annotations
Aspect: molecular function
Evidence codes: IEA electronic annotation

Genes annotated directly (1):
- B3GLCT (beta 3-glucosyltransferase): enables, IEA

GO term: O-fucosylpeptide 3-beta-glucosyltransferase activity
Catalysis of the transfer of a alpha-D-glucose residue from UDP-alpha-D-glucose to the fucose residue of a fucosylated protein acceptor.
Identifier: GO:0160265
Parent terms: is a UDP-glucosyltransferase activity
